# MP_ABNORMAL_SCAPULA_MORPHOLOGY

Organism: Mus musculus
Source: MSigDB 2026.2.Mm, Mammalian Phenotype Ontology

any structural anomaly of either or both of the large, flat bones of the back part of the shoulder

Members (40):
Col2a1, Fgf10, Lmna, Fgfr2, Tram2, Foxc1, Tent5a, Cbfb, Pbx1, Vps25, Sirt1, Lmx1b, Cacna1s, Gsc, Tnni2, Zeb1, Hoxb5, Enpp1, Hapln1, Nabp2, Morc2a, Sox9, Wnt7a, Cbx2, Pdgfra,
Chst11, Npr2, Cyp27b1, Hectd2, Cxxc5, Bpnt2, Chd7, Tbx15, Ihh, Pax1, Smpd3, Ptch1, Postn, Pds5b, Bmper

Exact source: MP:0000149
